Organism: Homo sapiens
Source: GeneSigDB
Tissue: Pancreas
Study organism: Human
Platform: affy_U133Plus2
Source paper: PMID 17210693, Table11

Genes (46):
SHROOM3 AGPS PSPH NDC1 RFC4 DHRS3 BPNT2 TXNRD1 SPAG5 LSM4 BUB1 SYNCRIP SACK1D TARS1 RFC5 SNORA20 PTTG3P CDC20 DHFR SLC7A11 TRIP13 KNSTRN MARS1 CTH KLHL5
CCNB2 SLC30A5 CDC6 KIF2C FANCI CDCA2 TNS3 BCAT1 ARTN PSAT1 ASNS HOMER2 COTL1 CARS1 IARS1 PSMG1 AURKA NDUFA9 USP39 RIPK2 PA2G4

Signature: pancreas_Fidler07_50genes_InVitro
Table 1. Up-regulated genes of cells in in vitro growth (top 50)
